ZNF639 (zinc finger protein 639)
Homo sapiens, ChEA3 tissue library, urinary

Content: genes co-expressed with the factor in samples of this tissue

Co-expressed genes (300):
TYW5, ZBTB8A, YWHAQP5, ZNF713, C9orf85, RPS6P20, RP11-229P13.2, METTL2B, TRIM59, ATP6V0A2, RPP14, GABPB2, LRRC36, RP11-77H9.1, RP11-333E13.4, AP006285.1, AP006285.2, EXD1, ZNF382, MORN3, KLHL33, CA6, PLA2G2C, AC005176.2, C15orf40,
NOL9, CEP19, DUSP28, AGO3, SLC36A3, ZBTB25, TSPAN10, MTPAP, PNLIPP1, ANKLE2, PSPN, IZUMO2, HAMP, IZUMO1, PDILT, ASB18, AL360294.1, MTND2P12, TM2D1, TMEM68, FUT2BP, PMCHL1, RSPH10B2, AP1M1, RP11-820K3.3,
RP5-859M6.1, DZANK1, GNAI3, WDR73, AC105339.1, CRX, AC110926.4, SPATA31C1, AC111200.2, FCAR, SLC35E3, FAM131A, DNAJC5B, ZNF620, P2RX5-TAX1BP3, ZNF829, AMD1P4, RP5-961K14.2, GFI1B, IDO2, TRAPPC2, DCAF4L1, CA5A, VENTXP4, IL40,
PRR27, EIF3EP2, NUP210L, SPRYD4, BEND2, ESCO1, GMEB1, YIPF4, ADGRD2, PRXL2C, DNAAF6, IRGQ, CYB561A3, AC010287.1, FCRL2, FBXL20, DFFB, STMND1, PRR23C, TSLIG1, QTRT2, RP11-597G23.1, ZNF383, GATD1, ZNF7,
DAPK2, AC016712.1, TBXA2R, ARHGAP42P5, ARHGAP42P4, RP11-444E17.6, NT5DC3, DAND5, STKLD1, HMGB1P8, DNAJC24, TERB2, TNFRSF9, C17orf75, LAT2, ZNF766, AC009967.3, ZNF431, RP11-1016B18.1, SPATA21, COX6B2, RP11-266I3.1, UQCRHL, NANOG, THAP6,
MTND1P10, ZNF70, RP11-483G21.3, TLCD2, FBXO43, ZNF557, GREB1, BCAS4, ORAI2, HIF1AN, GTF2IP11, PEX26, AKR1D1, TMPRSS7, LRIG2, NLRP12, RP11-1348G14.1, CHST12, RP11-286N22.8, MDM4, PADI4, GATAD1, COX18, UBE2L5, PLCXD1,
TRIM73, ART3, PRAM1, AC074019.2, ZNF445, HSCB, ZBTB8B, CFAP300, TMEM239, FAM177A1, NPAP1P2, ZNF90P3, MED17, TCEANC, ZNF230, IARS2P1, CIROZ, EXOSC6, CTRC, AC092933.4, TSLIG3C, RP11-347J14.4, FCF1, PSMD9, KCNK6,
BRDT, SLC19A4P, GCNA, GPN2, ZDHHC24, RAD51D, LRRC58, FANCD2OS, RP11-606M12.1, CCL16, SPP2, AP5S1, AL354828.1, SNRPD1, TRUB2, PTGES3L, LINC02210, RP11-34P1.1, GPR12, TMEM67, DRAXIN, TMEM145, CCDC38, HAUS3, LY6G5C,
FBXO48, TBC1D27P, OPA3, LETM2, MTND4P30, CABP4, UMPS, UBXN2A, ZNF714, RP11-648O15.1, NME6, AC007325.1, RPL7L1, POMT2, ZNF789, UBE2V2, CNBD2, RP11-270M14.1, RPL7AP65, TRPC5, MYL10, ZNF599, AC068044.1, C1orf167, PANO1,
HEATR9, ARL5C, PUS1, RP11-449H3.1, KIAA1958, OR1AB1P, TOR1AIP2, CTD-3006G17.2, RBM28, ISLR2, ZNF891, FLJ42102, AACS, POLR2D, ABHD1, NOTO, LRRD1, HOATZ, PHC3, NCR1, KCNJ14, PBOV1, NPAP1P3, SPACA7, SLC60A2,
CASP16P, ZNF716, DRC8, CSF2RA, APOC1P1, TMEM45A, RP4-701O16.5, MED28, CTD-2521M24.4, AL354828.2, RP11-44F14.1, CEP76, CTD-3105H18.14, NBR2, ST3GAL2, FAM227A, TAF8, XXBAC-BCX105G6.12, CCDC163, TRIM72, PSMD10P2, SLC33A1, VTI1A, MAPKAPK5, RP3-499B10.3,
SWSAP1, SCO1, BTBD18, THAP5, NKAP, KRT8P29, ZNF674, EPB41L4A, ETF1P2, GRM6, GEMIN6, PROSER3, ZNF483, ITGA2B, CRIPTO3, MSS51, HEMK1, SEC22A, CIBAR1P2, PTBP2, RP11-809N15.3, CDH18, EFCAB11, SETDB2, TMC1
